Gene-disease associations from all sources, text mining included, DisGeNET
Organism: Homo sapiens

Linear hyperpigmentation: FGFR1, MTOR, SMO, PORCN
Lingual Thyroid: CALCA
Lingual dystonia: GNAL, ATP13A2, THAP1, NGLY1
Linitis Plastica: PSCA, CDH1, ERBB2, IGH
Lip Carcinoma: BCL2, MSN, NGFR, TP53, PDPN
Lip discoloration: CYB5A, CYB5R3
Lip hyperpigmentation: STK11
Lip swelling: ACE
Lip telangiectasia: ACVRL1, ENG, LBR, NAGA
Lipase Hypersecretion Syndrome: GCG
Lipase deficiency combined: LMF1, LPL
Lipedema: LEP, POU1F1, SLC20A1, NSD1
Lipid accumulation in hepatocytes: HMGCL
Lipid cell tumor of ovary: CALB2
Lipid-Rich Breast Carcinoma: ERBB2
Lipidemia retinalis: APOC2, G6PC, SLC37A4, LPL
Lipiduria: GLA
Lipoblastomatosis: PLAG1
Lipodystrophy, Congenital Generalized, Type 3: CAV1
Lipodystrophy, Congenital Generalized, Type 4: CAVIN1
Lipodystrophy, not elsewhere classified: PPARG, AGPAT2, BSCL2, CAVIN1
Lipofuscinosis: GRN, ATP13A2, TARDBP, DNAJC5
Lipoid Proteinosis of Urbach and Wiethe: ECM1, MMP9, LAMC1, SFTPC, NPC2
Lipoid congenital adrenal hyperplasia: STAR, CYP11A1, CYP2B6, CYP4F3, MECP2
Lipoid dermatoarthritis: TNF, SMUG1
Lipoma of breast: HMGA2
Lipoma of corpus callosum: ALX3, ALX1
Lipomatosis of Nerve: PIK3CA
Lipomatous hamartoma: HMGA2
Lipomatous hemangiopericytoma: CD34, B3GAT1
Lipomucopolysaccharidosis: NEU1, MCOLN1, CYP21A2
Lisch nodules: NF1
Lissencephaly 3: TUBA1A
Lissencephaly and agenesis of corpus callosum: DCX
Lissencephaly with cerebellar hypoplasia: RELN, CDK5, PAFAH1B1, TUBA1A
Lissencephaly, X-Linked, 1: DCX, MNT, PAFAH1B1
Lissencephaly, X-Linked, 2: ARX
Lithiasis: ESR2
Livedoid vasculitis: F5
Liver Abscess, Pyogenic: CAMP, CRP
